Disease: immunodeficiency with hyper IgM type 3
Species: Xenopus tropicalis
Database: Alliance of Genome Resources disease annotations
Description: A hyper IgM syndrome that has material basis in mutation in the TNFRSF5 gene, resulting in type 3 hyper-IgM immunodeficiency that is characterized by an inability of B cells to undergo isotype switching, an inability to mount an antibody-specific immune response, and a lack of germinal center formation.
Identifier: DOID:0060023
Synonyms: CD40 deficiency; CD40-RELATED CONDITION; HIGM3; HIGM3 syndrome; Hyper IgM Immunodeficiency Syndrome Type 3; hyper IgM syndrome 3
Parent terms: is a autosomal recessive disease; is a hyper IgM syndrome; is a combined T cell and B cell immunodeficiency
Evidence codes: IEA electronic annotation

Associated genes (1):
- cd40 (CD40 molecule, TNF receptor superfamily member 5): implicated via orthology, IEA based on CD40 (Hsa)
